Coxsackievirus A11 vp1
Homo sapiens, Enrichr library Virus-Host PPI P-HIPSTer 2020

Set type: human proteins that interact, or are predicted to interact, with a virus or viral protein
Resource: http://phipster.org/

Genes (27):
- ATM (ATM serine/threonine kinase)
- ATP1B1 (ATPase Na+/K+ transporting subunit beta 1)
- BAG3 (BAG cochaperone 3)
- BRCA1 (BRCA1 DNA repair associated)
- CD55 (CD55 molecule (Cromer blood group))
- ELAVL1 (ELAV like RNA binding protein 1)
- EP300 (EP300 lysine acetyltransferase)
- FLNA (filamin A)
- FN1 (fibronectin 1)
- GRB2 (growth factor receptor bound protein 2)
- ICAM1 (intercellular adhesion molecule 1)
- ICAM2 (intercellular adhesion molecule 2)
- ICAM4 (intercellular adhesion molecule 4 (Landsteiner-Wiener blood group))
- ICAM5 (intercellular adhesion molecule 5)
- NPM1 (nucleophosmin 1)
- SFN (stratifin)
- SRC (SRC proto-oncogene, non-receptor tyrosine kinase)
- STAT1 (signal transducer and activator of transcription 1)
- STAT3 (signal transducer and activator of transcription 3)
- TTN (titin)
- VCAM1 (vascular cell adhesion molecule 1)
- YWHAB (tyrosine 3-monooxygenase/tryptophan 5-monooxygenase activation protein beta)
- YWHAE (tyrosine 3-monooxygenase/tryptophan 5-monooxygenase activation protein epsilon)
- YWHAG (tyrosine 3-monooxygenase/tryptophan 5-monooxygenase activation protein gamma)
- YWHAH (tyrosine 3-monooxygenase/tryptophan 5-monooxygenase activation protein eta)
- YWHAQ (tyrosine 3-monooxygenase/tryptophan 5-monooxygenase activation protein theta)
- YWHAZ (tyrosine 3-monooxygenase/tryptophan 5-monooxygenase activation protein zeta)
